Organism: Canis lupus familiaris
Source: Gene Ontology annotations
Aspect: biological process
Evidence codes: IEA electronic annotation

Genes annotated directly (1):
- ALPL (alkaline phosphatase, biomineralization associated): involved in, IEA

Further genes annotated to more specific terms (3):
- PDXP (pyridoxal phosphatase)
- PDXK (pyridoxal kinase)
- PNPO (pyridoxamine 5'-phosphate oxidase)

GO term: pyridoxal 5'-phosphate metabolic process
The chemical reactions and pathways involving pyridoxal phosphate, pyridoxal phosphorylated at the hydroxymethyl group of C-5, the active form of vitamin B6.
Identifier: GO:0042822
Synonyms: active vitamin B6 metabolic process; active vitamin B6 metabolism; pyridoxal phosphate metabolism
Parent terms: is a aldehyde metabolic process; is a organophosphate metabolic process; is a vitamin B6 metabolic process
Child terms with annotated genes: pyridoxal 5'-phosphate catabolic process (1); pyridoxal 5'-phosphate biosynthetic process (2)
